# ZFPM1 (zinc finger protein, FOG family member 1)

Organism: Homo sapiens
Source: ChEA3 tissue library, adipose
Content: genes co-expressed with the factor in samples of this tissue

Co-expressed genes (300):
EPN1, ZNF282, DDX54, LMF2, CTB-50L17.10, ATP13A2, SGTA, FZR1, ENKD1, RRBP1, NOC4L, SCRIB, RTKN, RABL6, SCYL1, RFX1, ZNF598, TRIM28, NDOR1, RAVER1, GNB2, CORO1B, CSNK1G2, MEN1, HSPBP1,
RABEP2, MARK4, GALK1, TAB1, KLHL17, PRKCSH, EPS8L2, KRABD3, GTF2F1, PGLS, NECTIN2, PKP3, SGSM3, GMEB2, UBE2J2, SNAPC4, PPP6R1, SCAF1, TRABD, AXIN1, LRWD1, CCDC102A, TCF3, NELFB, SPATA2L,
ZBTB17, PCSK4, DAPK3, KATNB1, PAK4, ZDHHC1, MLLT1, VAV2, CEP131, REEP4, LRRC45, RNF126, ZNF628, ZNF579, PTOV1, ATP6V0C, UBE2M, SH3GL1, BCL2L12, CCDC124, MLST8, RABAC1, JOSD2, ZNRD2, DBN1,
RBM10, INTS1, ZNF775, EVI5L, SMARCA4, NCOR2, BCAR1, TMUB1, EIF4G1, ADAT3, MIF, ESS2, SDF2L1, FKRP, DVL1, ATP13A1, FBXL8, THOC6, MIB2, CHERP, LRRC56, FUZ, ARHGEF18, RAB11FIP3, PUSL1,
MGAT4B, MAP3K10, AJM1, PPAN, P4HTM, LMAN2, PPIB, CCDC61, RAMP1, FAAP20, SPAG4, PRMT1, TRIM11, PPP1R3F, PPP4C, ARHGAP39, ZDHHC12, INPPL1, RTN2, APC2, DHX37, PHRF1, RP11-5A19.5, GPSM1, SHB,
LENG1, CDC42EP1, APBA3, DGCR2, CAPN15, CAVIN3, NFKBIB, POLRMT, SLC22A17, UBALD1, CCDC9, ZNF213, TSC22D4, TOP1MT, PROSER2, EXOSC5, COMTD1, TGFB1I1, RBM42, LRP10, SLC44A3, TBL3, DDRGK1, ZNF446, HAGHL,
FARSA, PANK4, SF3A2, AP2A1, RHBDD3, PAFAH1B3, PLXNB2, TPRN, UPF1, GNA11, RANGAP1, DYRK1B, TMEM161A, LSM14B, PFKL, MAMDC4, TCEA2, SIRT6, CACTIN, TRMT2A, POLD1, TM9SF1, HGS, WDR24, PPP1R26,
NTHL1, LRSAM1, GMDS, COASY, SLC75A1, MED25, PRCC, AP3D1, TMEM39B, RHOT2, ZNF707, HMG20B, ZNF787, ZNF865, RAB40C, PLOD3, ENTREP3, COPE, KEAP1, ALDH16A1, PIGQ, E4F1, MPG, ZBTB47, PPP1R37,
PIP5K1C, U2AF2, YIPF2, SIX5, LEMD2, MBOAT7, ARHGDIA, ARFRP1, CPSF1, SDF4, SACK1H, GAK, PARD6A, CCDC120, GATAD2A, UBXN6, ROGDI, CACNB3, RP5-1187M17.10, FBF1, NTMT1, C19orf47, SCAMP4, THOP1, MAPKAPK2,
ABHD16B, IRF2BP1, NSMF, INTS11, HM13, KCTD5, XAB2, FBRSL1, EIF4EBP1, MGRN1, CAPN10, FBRS, SSBP4, DAZAP1, KLC2, FHL3, BAD, TM9SF4, ZNF74, DOHH, MYPOP, DUS3L, CTDP1, TMEM51, NELFA,
MZT2B, ZSWIM4, LONP1, BAIAP2, IFT140, ATAD3A, CTBP1, ZFPL1, CNOT3, TRAF7, TELO2, OSBPL5, TOLLIP, RANBP3, ZNF205, ACOT7, SYDE1, ZC3H3, PELP1, TIGD5, HCFC1R1, PLCB3, ZNF764, ZNF513, DOT1L,
C11orf68, DNM2, SARDH, TRMT61A, TFPT, MYBBP1A, MAP1S, ABL1, PGAP6, EMD, PPP1R16A, SBF1, TOR2A, DHX34, ZNF622, MAP2K2, PEX11G, GLIS1, FAAP100, ZDHHC8, CIAO3, BCKDK, SPRN, BTBD2, LAD1
